# TDH3

Organism: Saccharomyces cerevisiae
Source: Enrichr library PPI Hub Proteins
Set type: proteins that physically interact with the named protein or belong to its complex
Resource: http://amp.pharm.mssm.edu/X2K

Genes (121):
NUP188 SSA4 SSA1 SRP1 TIM44 BUD22 PTM1 TUB1 SEC39 ASP1 BUD7 FMP41 HSC82 PRI2 AAP1 TIP20 TAF4 SSA2 YHM2 SCS7 CCT8 ISD11 GGC1 CRZ1 PEX11
SSA3 SWH1 CCT2 ATM1 HSP42 GIM4 TRX1 PDR12 MNN11 KRE6 CCT4 PHO91 CCT5 PPH3 RRD1 NUP192 YCP4 STE2 ACS2 BOI1 SSB2 MSS116 HSP31 SNL1 MYO3
NFS1 SEC63 SSB1 SWI6 SUT1 EMP47 SCW4 NUP1 GPI17 KAP95 NDC1 LAC1 MRP1 RAD16 SIR2 DJP1 HSP82 PRM8 SMI1 GCN5 TDH1 SSE1 RGP1 YHB1 TVP23
HXT7 ERD2 PBP1 ALO1 YKE2 FMT1 XDJ1 TCB3 VID27 ERJ5 UBP1 CCT6 ILV3 CWC23 MAE1 ICE2 BEM2 SWI4 RTS1 GRX4 RSC58 VPS71 ELO3 MCX1 YDJ1
FOL3 PDC1 ECM10 ASR1 LHS1 HSP10 TRX2 APJ1 CPA2 ABZ1 HSP26 BUB2 JJJ2 CCT3 POL32 MAM3 NCE102 RIC1 MYO5 GTT3 SGN1
